Organism: Homo sapiens
Source: ChEA3 tissue library, cervix
Content: genes co-expressed with the factor in samples of this tissue

Co-expressed genes (300):
VPS53, ZNF814, SLC35E3, GSTO2, NEGR1, PLCB4, RP11-295B17.6, KLRD1, ANKLE2, COX6B2, ZC3H11D, CEP68, ABCC6, ZNF426, GCNT7, ZNF587P1, MCF2L, KCNK6, SIPA1L1, WTIP, SRGAP1, FNDC9, HTRA4, PHYKPL, RPL7AP6,
AACSP1, KCNB1, CYB5R4, POLR2J3, TMEM192, RPS6KA5, ALG11, TRPC7, AACS, URB1, TOGARAM2, ERVW-1, ZNF26, NRDE2, PANK2, CAMK4, LAT2, KLB, SLC8A3, CYFIP2, AC007559.1, RPP14, KIAA2012, CLN5, CHRNA7,
STK33, SPATA31G1, NOL9, ORAI2, RPS16P5, PLEKHH1, CCDC125, SCN3B, BORCS8, OLFM1, LUZP2, INO80C, CFAP74, ITPRIP, AFG2A, NLRP1, POU2AF1, KANK4, ANKLE1, SLC7A11, RP11-286N22.8, UNC80, CYB5R5, AC012513.4, ADGRG1,
MCF2L2, VPS35L, MTRNR2L11, PCDHB13, ZNF445, C15orf40, MTRFR, RP11-235P11.1, AP4S1, TTC7B, METRNL, STKLD1, PPARGC1B, KIRREL3, DNAH17, TSPAN18, ADAMTSL3, AL023806.1, KSR1, KCNV1, FGF13, RP11-307A17.2, TENM1, DNM1, MAB21L3,
NECTIN4-AS1, PCSK7, KIF1B, FAM228B, PLEKHG6, RP11-10O17.1, PAAF1, GOLGA8R, RP11-109P14.8, SEMA3A, SFXN5, ALX4, BNIPL, CTRC, MRNIP, ZNF382, C2CD3, ZNF544, TBXT, CCDC38, RP11-49I11.2, ZNF431, CBFA2T2, GMEB1, ELF2,
RP11-1H8.4, C12orf76, POLHP1, SFXN2, AKR1B15, HDAC4, TRMT10B, TUBD1, MMS22L, SLC16A7, AC073065.3, ALPL, CMIP, MTUS2, KCNJ14, ZNF549, PRKCE, PSMD10P1, AC006077.4, PGPEP1, BCAS4, PHACTR4, HELB, ZNF415P1, TANC2,
ASB18, PCDHA4, PCDH17, RP11-20L24.1, SFRP5, OTUB2, A1BG, COL25A1, ACOT11, PSMD9, ZNF774, KIR3DX1, STPG1, PCBD2, RILPL1, GSTZ1, ESCO2, EMX1, PCID2, RP11-61G24.1, KIAA1328, RP11-386I23.1, RP11-243J16.8, KLF8, POMK,
METTL2B, CYP3A5, MYORG, RP11-391L3.5, KRT8P29, SUB1P4, KLHL35, OLA1P3, METTL21A, CA14, RP11-46A10.8, ZNF264, TMEM120B, SNX29, SPDYE16, ZNF791, TMED11P, ZNF233, HPR, PLEKHD1, OGG1, CNKSR3, PLEKHA2, WHAMMP3, ATXN3,
MGAT4C, GADL1, LDLRAD4, FAXDC2, C2orf81, CCDC144A, SPDYE2B, IRF1, SLC27A1, PXMP4, ZNF347, SCLY, SLC27A5, OR2AE1, RP5-1046G13.2, RIMS1, LRRC71, AC010522.1, CFAP69, FARP1, SLC35E2A, INTU, MYH7B, OPRD1, AAK1,
CFLAR, SYF2P2, LIPG, DCAF13P2, CCDC122, APOL4, RILPL2, KHDC1, COA8, RP11-536C10.3, PCCA, ASPA, QRFP, ACSM2A, RPL7P21, HINFP, CTA-313A17.5, RP11-639E23.1, SZT2, SPATA6L, EFCAB9, CNTN2, RNFT2, GABRR1, EIF4E,
VDAC2P1, ZNF471, CFAP221, ALDH2, TMEM212, RP11-462D18.2, CAND2, RASEF, ZSCAN25, COLEC11, MTRNR2L10, AC010970.2, MPLKIP, LRRC57, SLC1A6, RP11-46D6.4, RP11-553L6.3, TTC34, AMT, DRC9, FCRL5, ITM2BP1, HYPK, ZNF562, HTT,
SPRYD4, AGO3, GLIS3, MYRF, GOLGA2P4, ZNF788P, STOML1, NPM1P49, RMND5B, PLEKHG2, CSTPP1, RP11-712L6.8, SAR1B, KCNJ6, PHKG1, RP11-234B24.5, CCDC30, ZNF7, F2RL3, RP11-354B3.1, RFTN2, GLB1L3, GINS4, CABP4, RP11-215G15.4

Transcription factor: TCF7 (transcription factor 7)
